Organism: Homo sapiens
Source: Orphanet rare diseases and associated genes

Associated genes (1):
- ABCB11 (ATP binding cassette subfamily B member 11): disease-causing germline mutation(s)

Disease: Benign recurrent intrahepatic cholestasis type 2
Identifier: ORPHA:99961
Parent terms: is a Benign recurrent intrahepatic cholestasis
